# SHORT syndrome

Organism: Xenopus laevis
Source: Alliance of Genome Resources disease annotations
Evidence codes: IEA electronic annotation

A syndrome of multiple anomalies whose name stands for short stature, hyperextensibility of joints, ocular depression, Rieger anomaly and teething delay which, along with mild intrauterine growth restriction, partial lipodystrophy, delayed bone age, hernias and progeroid appearance, that has material basis in heterozygous mutation in the PIK3R1 gene on chromosome 5q13.

Associated genes (2):
- pik3r1.L (phosphoinositide-3-kinase regulatory subunit 1 L homeolog): implicated via orthology, IEA based on PIK3R1 (Hsa)
- pik3r1.S (phosphoinositide-3-kinase regulatory subunit 1 S homeolog): implicated via orthology, IEA based on PIK3R1 (Hsa)

Identifier: DOID:0111454
Synonyms: Aarskog-Ose-Pande syndrome; lipodystrophy-Rieger anomaly-diabetes syndrome; partial lipodystrophy with Rieger anomaly and short stature; Rieger anomaly-partial lipodystrophy syndrome; short stature, hyperextensibility, hernia, ocular depression, rieger anomaly, and teething delay
Parent terms: is a autosomal dominant disease; is a hypercalcemia; is a nephrocalcinosis; is a syndrome; is a Growth Disorders
